Organism: Homo sapiens
Source: miEAA, NPInter mature

microRNAs (32):
hsa-miR-3167, hsa-miR-302a-3p, hsa-miR-520b-3p, hsa-miR-520f-3p, hsa-miR-106b-3p, hsa-miR-302b-3p, hsa-miR-1306-3p, hsa-miR-526b-3p, hsa-miR-93-3p, hsa-miR-488-3p, hsa-miR-3139, hsa-miR-299-3p, hsa-miR-155-3p, hsa-miR-302d-3p, hsa-miR-486-3p, hsa-miR-373-3p, hsa-miR-708-3p, hsa-miR-7-2-3p, hsa-miR-429, hsa-miR-106a-3p, hsa-miR-200c-3p, hsa-miR-323a-3p, hsa-miR-519d-3p, hsa-miR-520d-5p, hsa-miR-20b-3p,
hsa-miR-520a-5p, hsa-miR-302e, hsa-miR-520e-3p, hsa-miR-372-3p, hsa-miR-28-3p, hsa-miR-520c-3p, hsa-miR-200b-5p

microRNA set: AC009237.8
